# CDH1 Down regulation Promotes Cancer Cell Migration and Metastases

Organism: Homo sapiens
Source: Enrichr library Elsevier Pathway Collection
Set type: genes taking part in a curated pathway
Resource: http://www.transgene.ru/disease-pathways/

Genes (44):
AFDN, APC, ARHGAP35, AXIN1, CDC42, CDH1, CLIP1, CSNK1A1, CSNK2A1, CTNNA1, CTNNB1, CTNND1, DVL1, DVL2, DVL3, EPB41, EPCAM, FOXC1, FOXC2, FOXQ1, FSCN1, GSC, GSK3B, IQGAP1, JUP,
KLF8, LEF1, LRP5, LRP6, PRRX1, RAC1, RHOA, SNAI1, SNAI2, SNAI3, TCF3, TCF4, TIAM1, TWIST1, VAV2, VCL, ZBTB33, ZEB1, ZEB2
